GO term: neuron development
Species: Xenopus tropicalis
Database: Gene Ontology annotations
Description: The process whose specific outcome is the progression of a neuron over time, from initial commitment of the cell to a specific fate, to the fully functional differentiated cell.
Identifier: GO:0048666
Parent terms: is a cell development; part of neuron differentiation
Child terms with annotated genes: neuron recognition (7); central nervous system neuron development (6); neuron projection development (312); neuromast hair cell development (2); photoreceptor cell development (11); neuron maturation (3); cell morphogenesis involved in neuron differentiation (155); inner ear receptor cell development (4)
Aspect: biological process
Further genes annotated only to more specific terms: 328
Evidence codes: IBA biological aspect of ancestor; IEA electronic annotation; IMP mutant phenotype

Genes annotated directly (3):
- atat1 (alpha tubulin acetyltransferase 1): acts upstream of or within, IEA
- magoh (mago homolog, exon junction complex subunit): acts upstream of or within, IMP PMID:14745953
- pacsin1 (protein kinase C and casein kinase substrate in neurons 1): acts upstream of or within, IEA

Genes annotated directly: involved in, IBA (15):
alx4 arx atp8a2 dmd.3 drgx esx1 isx LOC100488377 nyap2 pbx2 pbx3 phox2a phox2b prop1 vsx1
